Organism: Sus scrofa
Source: Gene Ontology annotations
Aspect: biological process
Evidence codes: IBA biological aspect of ancestor

Genes annotated directly (1):
- HUS1 (HUS1 checkpoint clamp component): involved in, IBA

GO term: meiotic DNA integrity checkpoint signaling
A signal transduction process that controls cell cycle progression in response to changes in DNA structure by monitoring the integrity of the DNA during meiosis. The DNA integrity checkpoint begins with detection of DNA damage, defects in DNA structure or DNA replication, and ends with signal transduction.
Identifier: GO:0044778
Synonyms: meiotic DNA integrity checkpoint
Parent terms: is a DNA integrity checkpoint signaling; is a meiotic cell cycle checkpoint signaling
